mmu-miR-130a-3p
Mus musculus, DIANA-TarBase v9

Targets supported by HITS-CLIP (1968):
Cog4, Armc9, Acaa2, Rprd2, Cdkal1, Mgst1, Lipe, Myo5b, Fbxw5, Cav1, Zdhhc6, Nf1, Eif2d, Spata6, Crot, Smad2, Zfr, Ptpn2, Rab35, Acsl4, Rpf2, Ctdspl, Hnrnpu, Srpk2, Rin2,
Mbnl1, Glrx5, Slc3a2, Desi2, Hgd, Iffo2, Sirt1, Snx30, Rab3gap2, Ripor1, Dnaja1, Atp2b1, Nudt5, Myh10, Gna11, Rap1b, Emp2, Adarb1, Ddb1, Tprkb, Cd1d1, Cnot12, Wdr45b, Adipor2, Osbpl11,
Coasy, Mrps18a, Septin2, Cct5, Mtm1, Skic2, Atp6v0a1, Apex1, Ube3c, Akr1c12, Slc38a2, Uqcrb, Cog6, Asxl1, Stard3nl, Xxylt1, Apoa2, Rimoc1, Atp1b1, Arpc1a, Mipep, Zeb1, Ldhb, Adss2, Stim2,
Lamtor2, Gm28035, Surf4, Med25, Tmem37, 2510009E07Rik, Gstm7, Itih2, Ipo5, Pfkfb2, Errfi1, Khdrbs3, Hsd17b10, B3glct, Sars1, Lrrc58, Vezt, Necap1, Cope, Tmco1, Abcc9, Pvr, Mbnl2, Atosb, Dcaf15,
Wdr11, Trim33, Dnaaf9, Chmp2a, Atg9a, Neo1, Tnnc1, Ppp1r9a, Atp1a1, Cpsf4l, Speg, Pmm2, Slc25a26, Ide, Rabggta, Senp8, Pcdh7, Pfkm, Gprc5b, Psmc5, Eif4g3, Aff4, Myo18a, Snd1, Slc22a5,
Myadm, Eci2, Dip2b, Slk, Gmppb, Spg7, Flii, Hnrnpul1, Ncor1, Usp20, Clu, Rlim, Mrtfb, Wdr59, Bambi, Phc3, Tasor2, Hc, Rptor, Dnajc24, Skic3, Gsta3, Gls2, Gm44502, Senp6,
Klhl24, Vrk2, Galnt15, Me1, Ddhd2, Ube2g1, Grn, Ccng1, Alpk3, Nr3c1, Entpd5, Ibtk, Cpox, Kat6a, Tfr2, Pi4k2b, Avl9, Togaram1, Fundc1, Plpp3, Acly, Pank3, Matr3, Cmah, Phf23,
Yif1b, Ifi44, Rasgef1b, Malsu1, Sparcl1, Gm44503, Tnfrsf11b, Ifnar2, Faah, Zfp426, Zfp292, Arpc2, Dhx32, Otc, Opa1, Ctsa, Mfap3, Synpo2l, Tpp2, B230219D22Rik, Dhrs3, Usp34, Psen1, Stbd1, Sgk1,
Rbm47, Dstyk, Prune2, Marchf5, Arhgap29, Ndufaf5, Zfp282, Mdc1, Zer1, Cdh2, Gpi1, Ppp2r3a, Abraxas2, Scp2, Mier2, Ubr5, Xpc, Crybg3, Aldh3a2, Klf13, Fam168a, Ankrd40, Kmt5a, Ppfibp2, Parm1,
Trmt10c, Anapc13, Tango2, Zbtb34, Map2k7, Pwwp3b, Bckdk, Trim23, Wwtr1, Jmjd1c, Wnk1, Foxo1, Nkap, Dync1h1, Ripk2, Diaph1, Bkgd, Zkscan3, Ryr2, Atp6v0c, Plg, Slc35b4, Lamp1, Tmbim6, Phka2,
Eif3g, Slc25a25, Samd4b, Mapkap1, Cd164, Pdp2, Ttc39a, Hnrnph2, Tmem143, Snrnp200, Ethe1, Dnaaf5, Slc35a4, Lamb2, Cluh, Ndufb8, Eif1ax, Nup214, Tmem9b, Rc3h2, 1700066M21Rik, Cdk8, Tmem161b, Cpeb4, Klhl20,
Cpped1, Dsp, Nherf2, Ube2d3, Nherf4, Proz, Mmp15, Atxn1l, Znrf3, Dop1b, Macf1, Fbrsl1, Ddx10, H4c4, Ints9, Tmem161a, Pias1, Fkbp2, Snx18, Hadha, Tomm70a, Dpp4, Ifngr1, Gpd1, Urgcp,
Ttc3, Uty, Megf9, Eng, Pcx, Mgat1, Gm20538, Fgb, Smpd1, Nfia, Eif4g2, Vars2, Ell, Ndufaf6, Coro7, Glyr1, Cwc25, Cfl1, Tex261, Plk2, Hif1an, Prkra, Ascc2, Rfx7, Polr2a,
Atxn2, Npepl1, Acad8, Dis3l, Tnpo1, Tcta, Sppl2a, Bltp2, Exoc2, Rsu1, Shmt1, Sel1l, Acad12, Nom1, Gm20518, Slc44a1, Mtus1, Bcl2l11, Mrpl22, Kctd10, Ifi30, Clec4g, Setd1a, Ywhag, Mki67,
Dusp11, Psmg2, Serpine2, Anapc11, Anxa6, Camk2n1, Mms19, Pafah1b2, Pigyl, Ing3, Snap25, Calcrl, Auh, Klf3, Abhd2, Atrn, Qki, Cyp4a14, Mib1, Hsp90b1, Braf, Babam1, Tmem245, Casd1, Usp13,
Galnt1, Dlc1, Tnfaip1, Cops4, Tspan12, Psmb4, Slc6a6, Slc16a7, Dynll2, Inafm2, Zhx1, Flad1, Mmut, Cdk1, Sdhc, Lpar6, Tpst2, Dnaja2, Szrd1, Pzp2, Gm42878, Aox1, Mrpl3, Cyp2f2, Txnip,
Dock4, Tatdn2, Dcaf11, Pex1, Slc25a3, Snx5, Frmd4a, Psma4, Cmc1, Ociad1, Pdlim5, Vdac1, Itgb1, Gm49320, Tbc1d1, Decr1, Pard3, Acer3, Vtn, Hspb6, Upf2, Ubr2, Ptprf, Hmgcs1, Slx4,
Bach2, 4930523C07Rik, Heg1, Golga4, Stradb, Slc25a4, Col18a1, Etfb, Gstm2, Fcho2, Polr2m, Bach1, Tmem160, Mst1, Plxna2, Tmem168, Ppp3cb, Art4, Ino80, Ndufa6, Copb1, Spen, Pacs2, Aldh1a7, Tmem64,
Mpv17, Caskin2, Supv3l1, Serpinf2, Aspscr1, Glyctk, Larp4, Aldh5a1, Psmd14, Atp11a, Rapgef4, Rnf113a2, Podxl, Ttc17, Fubp1, Obscn, Nucks1, Ajuba, Gng10, Smc1a, Tmem205, Msrb2, Mindy2, Ptrh2, Eif4a2,
Usp19, Ugcg, Cpt1a, Chchd4, Kif3b, Topors, Hprt1, Creb3l3, Ice1, Agfg2, Adrb2, Anp32e, Syap1, Cep85, Mrpl43, Ak3, Arid1a, Pi4k2a, Smad5, Cd151, Zfp655, Cd302, Dram2, Pip4p1, Zfp800,
Cntn2, Cnot6l, Ndufv2, Pitpnm2, Serinc3, Itpripl2, Fastkd2, Isg20l2, Serp1, Gpd2, Nle1, Cyp27a1, Ints3, Nek9, Nol11, Ugt2b34, Heatr6, Smim7, Mtdh, Cox6b1, Usp33, Ehd4, BC005537, Hspa4, Ccdc50,
Dnajb1, Slc61a1, Atp5f1b, Vipr1, Rgn, Rps3, Ahctf1, Akr1c13, Nid1, Acss1, Pnrc1, Copg1, Kmt2a, Usf3, Hjv, Afg3l2, Mad2l1, Acta1, Osbp, Khnyn, B3gat3, Flnc, Gmfb, Shpk, Cog1,
Bhlhe40, Mrtfa, Copa, Fstl1, App, Tdrd7, Mtmr4, Eps15, Eef1a2, Sirt4, Nbr1, Rbm28, Chd7, Kdm4c, Samtor, Megf8, U2af1, Zbtb39, Prr33, Cspg4, Nrbp1, Nedd4l, Fgfr3, Polrmt, Hs6st1,
Amot, Dsg2, Prdx3, Dhx36, Cpeb3, Rnd3, Slc45a4, Rmnd5b, Aco2, Ist1, Sf1, Dhcr24, Usp2, Aff1, Smarca5, Fhip2b, Herpud1, Abl2, Pkm, Fbxw7, Elavl1, Ilrun, Slc25a42, Mcm6, Atg101,
Zfp644, R3hcc1l, Pink1, Pex5, Ankfy1, Cyp39a1, Zmiz2, Cfi, Dpyd, Tapt1, Kif2a, Asb14, Cmya5, Stx17, Hnrnpc, Hacd3, Tex2, Met, Lifr, Strip2, Phyhd1, Srrm2, Gatad2b, Agrn, Gm49380,
Ceacam1, Asgr1, Nudt7, Gpc1, Rab43, Clip1, Atf2, Rspry1, Eif3j2, Plaa, Sgcb, Map1lc3b, Enpp5, Smg1, Slc35a3, Hmgcl, Itm2b, Arih1, Myh14, Ppfibp1, Otud1, Akirin2, Tor1aip2, Anapc5, Hace1,
Pcbd2, Armc8, Hmgcs2, Tex10, Hmox2, Psmd13, Gpx1, Tstd1, Ncbp1, Syne2, Got2, Prmt9, Nelfcd, Rtca, Txlnb, Phaf1, Cyyr1, Gc, Cyp7b1, Rock1, Antxr2, Exoc5, Ostc, Dusp19, Clasp2,
Tmem127, Ppm1f, Ago2, Tfcp2, Idh1, Bbx, Svil, Myo10, Hdac4, Suz12, Serpinc1, Birc3, Notch4, Rnf13, Mob4, Acsl1, Etf1, Mcfd2, Tusc2, Mcl1, Gata6, Pde12, Vps13d, Map3k1, Dst,
Wbp11, Amacr, Gpat4, Slco1b2, Dguok, Tln2, Immt, Ccdc171, Kpnb1, Nedd4, Prickle2, Smc2, Ppp2r2a, Jarid2, Pnisr, Zyg11a, Tet3, Mlec, Tlr7, Wdr77, Akap9, Yeats4, Sacm1l, Mia2, Rragd,
Ap3s2, Erbb3, Sema6a, Apoh, Bcl9l, Adgrg1, Gpr137, Zfp512b, Rab10, Slc25a32, Ubn2, Rnf144b, Gdpgp1, Tcf7l2, Enah, Tbc1d5, Ndst1, Arhgap5, Yipf4, Slc25a45, Adamts1, Daxx, Hivep2, Uggt1, Slc4a3,
Jcad, Abca3, Riok3, Sike1, Lrrc47, Fam120a, Ttyh2, Nisch, Rnf6, Hsd17b4, Yme1l1, Ankrd28, Gstm3, Zfp568, Atp2a2, Hadh, Luzp1, Rrn3, Marchf6, Nr2c2, Ap4e1, Zfp462, Slc13a3, Creb1, Sec24c,
Cnnm3, Deptor, Snapc2, Aqp9, Psmb7, Hjurp, Slit3, Pald1, Gse1, Sppl3, Adcy6, Nucb1, Stau2, Sypl1, Vps4b, Bmp7, Foxo3, Ptp4a2, Lpin2, Mindy1, Plscr2, Creg1, Eepd1, Sh3bgrl, Epha1,
Asph, Scarb1, Ccdc90b, Tars1, Kiz, Nme3, Prkd3, Vav2, Rnf103, Tram1, Furin, Arrdc3, Fech, Wdr45, Vim, Rnls, Btbd8, Nsf, Smoc1, S1pr2, Pmpcb, Rdh7, Ppp6r3, Nfib, Kcnh2,
Arel1, Shmt2, Fh1, Cenpi, Tfrc, Ces2e, Sod2, Esyt2, Ogfod1, Fat1, Eif2b4, Chchd3, Csnk1g3, Purb, Ift46, Dlgap5, Lrp10, Arhgap12, Sox9, Jak1, Sbno1, Ralgps2, Abcf1, Ldlrap1, Tob1,
Gnb2, Dnajb14, Ppip5k2, Mlip, Rapgef1, Hsd17b12, Camsap3, Raph1, Xirp1, Afap1, Sec24a, Pikfyve, Arhgap42, Ilk, Glul, Pik3r1, Trip11, Mrps25, Vangl1, Tom1l2, Myoz2, Lrch3, Fastkd3, Atxn1, Gimap3,
Tmem65, Tgfbr2, Plec, Tbc1d22a, Ddx49, Atp6v0e, Gcnt4, Mertk, Zmpste24, Nup153, Ephx2, Mfsd2a, Nsd3, Mtfr1l, Fn1, Kdm5d, Ugt2b35, C1galt1c1, Prodh, Crk, Ahcyl1, Wwp1, Fam117b, Rbbp4, Abcb11,
Cdh13, Fars2, C3, Ncdn, Fam53b, Setd2, Tgif1, Ngly1, Npat, Spart, Ptov1, Oxa1l, Bckdhb, Tead1, Got1, Exoc3, Nptn, Cds2, Nxpe2, Tmem256, S100pbp, Trim6, Trpm7, Iyd, Cdv3,
Arf4, Mga, Senp7, Raver1, Zfp646, Tgfbr1, Arl15, Erlin2, Hspd1, Sgpl1, Tmem19, Synpo2, Mapk9, Lrpprc, Pnkd, C1s1, Kif5b, Kmt2d, Itga5, Gne, Itprip, Nubp2, Zcchc17, Mlxipl, Eed,
Insr, Dock1, Nup107, Abcc2, Slc30a4, Ankrd1, C9, Impdh1, Mapk1, Aco1, Plpp7, Htt, Rapgef2, Insig2, Nacc1, Fam174b, Prkab1, St3gal5, Bscl2, Nfrkb, Ube2j1, Kpna6, Zfp827, Susd6, Swt1,
Srd5a1, Trp53inp1, Lrrc3, Kctd20, Kmt2c, Syngr2, Tbx20, Tubb4b, Cp, Clasp1, Sh3d19, Sec13, Mief2, Micu1, Sec16a, Rnf4, Slc20a1, Idh3g, Ranbp9, Snx4, Cisd2, Cmtm6, Slc16a10, Rnf44, Rtn3,
Zfp36, Atp13a3, Fhip1a, Hnrnpa2b1, Tbpl1, Cdc50a, Fndc3a, Frmd4b, Pigc, Repin1, Atp7a, Fam8a1, Ddx23, Slc25a1, Lrba, Khk, Etnk2, Srxn1, Nr2c2ap, Apob, Tnrc6c, Gnmt, Ugt2a3, Fosl2, Hint2,
Pigq, Zfp281, Usp14, Ints15, Cyp3a13, Sec23a, Surf1, St6galnac4, Itsn2, Asb15, Mup3, Brpf1, Zranb1, Zbtb7a, Atf7ip, Brwd1, Apaf1, Slf2, Mrps34, Pbrm1, Hnrnph3, Eef2k, Taok1, Tbc1d23, Wdr7,
Iqsec1, Arl6ip1, Dph1, Egfr, Nt5c3b, Chd2, Zfp871, Trio, Eif2a, Ube2r2, Fbxo28, Zswim7, Eif5b, Ube3b, Kmo, Rpl18a, Prkaa2, Tmem131, Ptp4a1, Park7, Timm44, Crebrf, Mrpl12, Mylip, Casq1,
Tm6sf2, Cbx5, Rmnd5a, Wasf2, Dars2, Ccn2, Tor3a, Ankrd44, Ubr1, Tle5, Abcb7, Pdha1, Gtf3c1, Klf4, Elp1, Ctr9, Abca6, Lgals8, Mrps27, Bdp1, Rnf19a, Col1a2, Lman2, Vasn, Leprotl1,
Eif3a, H3c6, Rbbp9, Fus, Eif4ebp2, Xpnpep1, Lrrk1, Atad2b, Grb14, Adnp2, Abcb8, Smc4, Abcb6, Pgap4, Pdzd8, Mylk3, Prrx1, Plcg1, Ebf1, Bcl7b, Acot8, Usp28, Zfp235, Fbxo3, Ap1g1,
Rnf31, Etfdh, Pum2, Tmed3, Arhgap26, Gm26965, Pten, Vps51, Nup155, Dot1l, Ptprd, Nit1, Alg14, Pygl, Sparc, Epha7, Gsk3a, Actn1, Zxdc, Ccne1, Scd1, Stam2, Nhlrc3, Zfc3h1, Aacs,
Dglucy, Gtf2b, Rdh13, Gtf2ird1, Poc5, Slc1a5, Adk, Bbs2, Ppp6c, Ssr3, Dhx9, Gigyf1, Scaf8, Jagn1, Asap3, Ddx3x, Aox3, Dsc2, Klhdc10, Metap1, Timm50, Ctsb, Eif4a3, Cpeb2, Rplp0,
Psap, Dipk2a, Alpk2, Cutal, 2510039O18Rik, R3hdm1, Bag6, Parp1, Fmr1, Maf1, Clptm1, Ccdc71l, Vps35, Zfp26, Mnt, Amz2, Lrrc8a, Slc35g1, Srebf2, Cdip1, Klhdc3, Gm45837, Dnmt1, Oplah, Gnai2,
Mcm7, Nfu1, Cant1, Kbtbd7, Pdia3, Ago1, Ehhadh, Plce1, Afm, Tbc1d16, Rce1, Arsa, Parp4, Arid5b, Pakap, Zbtb44, Cpne1, Klhl34, Msrb3, Fam32a, Ktn1, Atp6v0b, Ldlr, Zcchc2, Zfhx3,
Tnrc6a, Nedd1, Smad7, Epc2, Xpo4, Ubl3, Nme1, Trabd, Dgkd, Crbn, Atp6v1b2, Melk, Stt3b, Trip12, Lrp6, Smad9, Mmd, Lnpep, Gls, Cct3, Cdc123, Tnrc6b, Eea1, Clybl, Dusp16,
Zfp91, Zzef1, Rbpms, B4galt5, Llgl2, Ptcd2, Chst15, Oat, Ppp1r3b, Tns1, Kdm6a, Slc12a7, Cpd, Hycc1, Acd, Map3k13, Sorl1, Pcna, Cttnbp2, Frk, Rcc1, Brd1, Prkar1a, Atf6, Tsc22d3,
Mmachc, Smtn, Tns3, Arhgap20, Slc27a2, Stard13, Tmem183a, Asap1, Masp1, Trim68, Ppm1g, Igfbp3, Plekha5, Kansl3, Cav2, Esam, Lmtk2, Ppan, Rhot1, Epb41l4b, Fsd1l, Fbxo22, Akr1c19, Rab9, Myo18b,
Sigmar1, Mast4, Cyc1, Ssh2, Nbeal2, Dcaf8, Bhlhe41, Ywhah, Ppp4r3b, Dus3l, Spryd3, Clpx, Srcap, Ndufs1, Dip2a, Plcd1, Gstp1, Cep350, Thrsp, Paqr7, Calcoco1, Arhgef3, Ireb2, Socs7, Smug1,
Dusp18, Atp10d, Ppp1r10, Dhrs11, Tcn2, Herc4, Smim20, Proc, Nfatc3, Wdfy3, Atm, Itch, Mdn1, Irf6, Ift52, Vwa8, Syf2, Mapkapk5, Plpp5, Mrm3, Il4ra, Wapl, Hectd1, Cyp2j5, Birc6,
Fasn, Sik1, Plekhm1, Sbds, Tmem106b, Oxct1, Fbxo30, Phactr4, Fkbp1a, Zscan22, Wfs1, Leap2, Gk, Narf, Papss2, Prrc2b, Zfp638, Ipo7, Fktn, Cbfb, Ubc, Ubxn6, Cyp7a1, Eif3d, Lsm14b,
Pcsk6, Selenop, Cdc37, Psmd2, Oaz1, Nfic, Habp4, Slc2a2, Spata2l, Orc3, Rdh9, Eppk1, Elp3, Tbrg1, Tmsb4x, Edc3, Klf9, Fam91a1, Mon2, Bahd1, Cox7a2, Csf1, Smim30, Trap1, Cox4i1,
Atg12, Gnb3, Dnajc5, Arglu1, Jkamp, Pdhx, Gatb, Wac, Mavs, Hnrnpl, Tbcb, Arid4b, Sf3b3, Pxmp4, Erap1, Dicer1, C2cd3, Gstz1, Atg13, Cbl, Slc35b2, Slc25a15, Mapk8ip3, Dnmt3a, Anks1,
mt-Nd5, Noct, Etv3, A1cf, Ap2a2, Phldb2, Ltbp1, Taf5, Tgm2, Acap2, Pigx, Gramd1c, Kif16b, Psmd3, Rogdi, Rassf8, Rock2, B3galt1, Kif21a, Flnb, Capn1, Bmpr2, Lamp2, Klhl41, Ttc7,
Agap1, Anapc2, Rbm27, H13, Cdkn1a, Elp2, Aak1, Slc12a2, Gclm, Calr, Tcirg1, Kat6b, Crkl, Ddit4, Dhh, Sft2d3, Dpagt1, Foxn3, Adam10, Ubfd1, Hdlbp, Sp2, Actn4, Xiap, Col4a1,
Acvr1, Rtp3, Ddx1, Foxj3, Iars2, Cebpz, Ppl, Ccny, Brap, Nfat5, Uox, Otud4, Cep85l, Ddx31, Cct4, Galm, Kidins220, Dpys, Klf2, Tapbp, Cbfa2t2, Phip, Fndc3b, Tamm41, Gpr155,
Retsat, Ahr, Fsd2, Tcap, Znfx1, Psmd4, Hycc2, Sdha, Frmd5, Calu, Laptm4b, Atp11c, Usp5, Gga2, Blcap, Mink1, Adhfe1, Mtrex, Lonrf1, Slirp, Ralgapa2, Insig1, Cnot9, Rab18, Arhgef12,
Hif1a, Rb1cc1, Ank, Plrg1, Hipk2, Clta, Klhl21, Helz2, Tpp1, Yipf1, P4ha2, Ddx6, Ubr4, Gnpat, Akr7a5, Fnbp1, Pde4dip, Runx1t1, Fggy, Capza2, Sema4g, Calm2, Kbtbd2, Baat, Pck1,
Pde2a, Slc6a8, Lmo2, Mgll, Zfyve21, Phkg2, Abcc3, Pcm1, Akap1, 2900026A02Rik, Erf, Hao1, Xpo7, Zfp622, Cps1, Cnot1, Zfp142, Adnp, Plpbp, Pah, Ugt2b5, Pde3a, Sorbs2, Fem1b, Smyd2,
Cul2, Uroc1, Nudt3, Lpp, Tmem182, Bcas3, Mid1ip1, Prpf8, Zcchc14, Igf2r, Smg7, Pcmtd2, Pde6d, Zfp276, Cyfip1, Mpdu1, Nup37, Msn, Fga, Rgl1, Apobec2, Rnf122, Gpcpd1, Gcn1, Per1,
Akap13, Acads, Tmed5, Sema6d, Zfp266, Plxna4, Cox15, Ap1b1, Lrch4, Nek1, Mecp2, Hspg2, Ctnna1, Daam1, Idh3a, Mfn2, Cry1, Minpp1, Tmem176b, Scamp1, Slmap, Stxbp5, Flna, Tyrobp, Snrpd3,
Enpp4, Tgoln1, Slc30a9, Man1a, Ubr3, Dcaf13, Fads6, Pals2, Ankrd52, Appl1, Pigo, Sptan1, Sft2d2, Map1a, Mis18a, Slc39a3, Thada, Myorg, Setdb1, Lrrc14b, Dnttip2, Fam107b, Zfp865, Thap11, Dclre1c,
Adsl, Vmp1, Srp72, Tln1, Dera, Depp1, Eif3l, Myom1, Nfx1, Chic2, Pdpr, Rdx, Rest, Rbsn, Scn5a, Dag1, Lnpk, Ipo13, Tubgcp5, Il6st, Tnks, Ubqln4, Ndufb9, Adamts9, Ubl7,
Elk4, Gpt2, Myo9a, Copz1, Ndrg3, Neb, Rbm33, Chd9, Rtn4, Adam9, Man1a2, Dennd10, Clic4, Mark3, Cebpd, Prrc2a, Fry, Rnf11, Rictor, Ap3b1, Nudt4, Arid2, Gtpbp3, Ptbp3, Lpin1,
Gdi2, Ppargc1a, Gsn, Dmxl1, Cand1, Rab23, Ubqln1, Prodh2, Cops5, Serpina10, Alg2, Plk3, Selenoi, Dnajc11, Gjb2, Lbr, Tesk1, Zbtb41, Cfdp1, Manea, Cct8, Dennd5a, Notch2, Mims1, Chuk,
Hbb-bs, Ddc, Phyh, Acox2, Rpp14, Kdsr, Dnaja4, Aplp2, Tubb2a, mt-Cytb, Cand2, Dgka, Rasal2, Bmp2k, Naa25, Marf1, Slc1a2, Hcfc1, Ufd1, Jmjd8, Uimc1, Ric1, Btbd7, Aldh4a1, Ppp1r16a,
Myo1b, Ints2, Hmgcr, Magt1, Bcl2l13, Ugdh, Psmd10, Rnf213, Acp5, Mtr, Apip, C1galt1, Lap3, Ypel5, Abhd13, Baz1b, Hbp1, Gtf3c4, Ccdc141, Ugt2b1, Elk3, Syvn1, Glud1, Hgfac, Rbm48,
Mtarc1, Tesc, Foxa2, Slc35a5, Slc35e2, Celf1, Gask1b, Gamt, Dio1, Cul4a, Ncoa2, Uqcrc2, Zc2hc1a, Ash1l, Lars2, Ube2b, Mob3b, Cebpzos, Chkb, Hlf, Hic2, Szt2, Prox1, Bccip, Snhg4,
Slain2, Rgs2, Kctd5, Rhbdf2, Gcdh, Man2a1, Bche, Zc3hc1, Coa5, Eprs1, Lims1, Lmf2, Hhex, Fads3, Fgg, Crem, Pfkl, Trib1, Acsm5, Serpine1, Dcp2, F9, F11, Aqp1, Mttp,
Iqgap2, Pon2, Slc25a12, Septin6, Atosa, Uba1, Fth1, Bmp1, Plcb4, Bcl7a, Lrp1, Bgn, Pbk, Jade2, Zbtb18, Fabp4, Lrrc20, Herc2, Foxj2, Ttn, Rttn, Rars2, Rasd1, Vcl, Kpna1,
Fbxo21, Coq10a, Tent5a, Lims2, Tmem120a, Cyp2u1, Dnajc28, Sptbn1, Scly, Phf19, Abca1, Map2k1, Ankrd10, Eny2, Socs5, Ehmt2, Kif1b, Gripap1, Rc3h1, Plekhb2, Arl8b, Pum3, Nup93, Tmem51, Synrg,
Ppara, Parp3, Fermt2, Pdk4, Txlna, Sbf2, Csde1, Gnb1, Acaa1b, Cacna1c, Rgs5, Pank4, Slc25a51, Nags, Efr3a, Appbp2, Setd7, Osbpl1a, Cd81, Cnksr3, Psmc4, Nav2, Coq6, Gys1, Csf1r,
Gpr146, Adh5, Cyp2c70, Golga2, Sdc4, Slc30a5, Ndufb11, Tkfc, Kcnj2, Ogdhl, Mtmr3, Zbtb20, Pgm3, Abhd17b, Habp2, Tnpo3, Camta1, Ubxn2b, Nemf, Cltc, Arhgap32, Ammecr1l, Cyp2d22, Sec22b, Ctnnb1,
Lonp2, Ubap2, Slc35a2, Ddx3y, Ncln, Selenoo, Trabd2b, Maob, Crebl2, Vcf1, Bcl3, Celf2, Irf1, Ubald1, Pfkfb1, Hbs1l, Atg5, Notch1, Hgs, Tob2, Pkp4, Zfand3, Epc1, Tmod1, Zfp58,
Sqstm1, Tbc1d8, Ammecr1, Cxcl12, Kalrn, F5, Cenpf, Mitf, Nufip2, Gm20604, Keg1, Ccnt2, Ccnd3, Pgap2, Prg4, Wdr26, Coq8a, Homer1

Targets supported by qCLASH (1):
mt-Co1
